cell adhesion molecule production
Canis lupus familiaris, Gene Ontology annotations

The appearance of a cell adhesion molecule due to biosynthesis or secretion.

Identifier: GO:0060352
Parent terms: is a cellular process
Aspect: biological process
Evidence codes: IEA electronic annotation

Genes annotated directly (1):
- GCNT1 (glucosaminyl (N-acetyl) transferase 1): involved in, IEA
